# maintenance of postsynaptic specialization structure (GO:0098880)

Organism: Rattus norvegicus
Source: miEAA, GO Annotations indirect mature

microRNAs (4):
- rno-miR-29b-3p
- rno-miR-17-5p
- rno-miR-124-3p
- rno-miR-21-3p
